Phenotype: lambdoid suture sclerosis
Species: Mus musculus
Database: Mouse Genome Informatics, Mammalian Phenotype annotations of single-gene genotypes
Description: an increased density in the lambdoid suture following obliteration
Identifier: MP:0030361
Synonyms: lambdoidal suture sclerosis; sclerotic lambdoid sutures; sclerotic lambdoidal sutures
Parent terms: is a abnormal lambdoid suture morphology; is a cranial suture sclerosis

Genes whose perturbation gives this phenotype (1):
- Mmp2 (matrix metallopeptidase 2): Mmp2<tm1Ito>/Mmp2<tm1Ito> PMID:17400654
